Disease: Usual Interstitial Pneumonia
Species: Homo sapiens
Database: DisGeNET, curated associations
UMLS: C4721509
Class: Disease or Syndrome

Associated genes (19):
- SFTPC (surfactant protein C): score 0.35; CTD; 0 papers
- WNT5A (Wnt family member 5A): score 0.33; CTD; 1 papers
- MUC5B (mucin 5B, oligomeric mucus/gel-forming): score 0.32; CTD; 1 papers
- ESR1 (estrogen receptor 1): score 0.31; CTD; 1 papers
- STAT3 (signal transducer and activator of transcription 3): score 0.31; CTD; 1 papers
- DSP (desmoplakin): score 0.30; CTD; 1 papers
- GPER1 (G protein-coupled estrogen receptor 1): score 0.30; CTD; 1 papers
- HIF1A (hypoxia inducible factor 1 subunit alpha): score 0.30; CTD; 1 papers
- MMP3 (matrix metallopeptidase 3): score 0.30; CTD; 1 papers
- PARN (poly(A)-specific ribonuclease): score 0.30; CTD; 1 papers
- PLAU (plasminogen activator, urokinase): score 0.30; CTD; 1 papers
- TERC (telomerase RNA component): score 0.30; CTD; 3 papers
- TERT (telomerase reverse transcriptase): score 0.30; CTD; 5 papers
- FAM13A (family with sequence similarity 13 member A): score 0.30; CTD; 1 papers
- ATP11A (ATPase phospholipid transporting 11A): score 0.30; CTD; 1 papers
- RTEL1 (regulator of telomere elongation helicase 1): score 0.30; CTD; 1 papers
- STN1 (STN1 subunit of CST complex): score 0.30; CTD; 1 papers
- DPP9 (dipeptidyl peptidase 9): score 0.30; CTD; 1 papers
- SFTPA2 (surfactant protein A2): score 0.30; CTD; 0 papers
